PAZOPANIB HYDROCHLORIDE
Homo sapiens, Harmonizome dataset DGIdb Drug Targets 2026

Link: https://dgidb.org/results?searchType=drug&searchTerms=PAZOPANIB HYDROCHLORIDE
Set type: drug
Association: protein-drug associations by data aggregation and curation
Measurement: association by data aggregation

Genes (11):
ITK PDGFRB KIT LCK PDGFRA CSF1R KDR FLT4 FLT1 FGFR3 FGFR1
